Organism: Homo sapiens
Source: Enrichr library Rummagene signatures
Set type: gene sets mined from supplementary tables of open-access papers
Resource: https://rummagene.com/

Labelled down (45):
- EIF2S3 (eukaryotic translation initiation factor 2 subunit gamma)
- PPP2CA (protein phosphatase 2 catalytic subunit alpha)
- PSMD12 (proteasome 26S subunit, non-ATPase 12)
- PRKAR1A (protein kinase cAMP-dependent type I regulatory subunit alpha)
- SEC61A2 (SEC61 translocon subunit alpha 2)
- TUBA1C (tubulin alpha 1c)
- CAMK2B (calcium/calmodulin dependent protein kinase II beta)
- HSPA9 (heat shock protein family A (Hsp70) member 9)
- GALNT11 (polypeptide N-acetylgalactosaminyltransferase 11)
- MAPK1 (mitogen-activated protein kinase 1)
- YWHAB (tyrosine 3-monooxygenase/tryptophan 5-monooxygenase activation protein beta)
- CERT1 (ceramide transporter 1)
- ATP5F1A (ATP synthase F1 subunit alpha)
- DGKB (diacylglycerol kinase beta)
- PRKAR2B (protein kinase cAMP-dependent type II regulatory subunit beta)
- GUCY1B1 (guanylate cyclase 1 soluble subunit beta 1)
- RET (ret proto-oncogene)
- ARFGEF1 (ARF guanine nucleotide exchange factor 1)
- SNAP25 (synaptosome associated protein 25)
- GABRB1 (gamma-aminobutyric acid type A receptor subunit beta1)
- ATP6V1A (ATPase H+ transporting V1 subunit A)
- ASAH1 (N-acylsphingosine amidohydrolase 1)
- RAB2A (RAB2A, member RAS oncogene family)
- CYFIP2 (cytoplasmic FMR1 interacting protein 2)
- PPP3CB (protein phosphatase 3 catalytic subunit beta)
- BECN1 (beclin 1)
- CDC42 (cell division cycle 42)
- ACLY (ATP citrate lyase)
- PRKCB (protein kinase C beta)
- EIF2S3B (eukaryotic translation initiation factor 2 subunit gamma B)
- PSMB7 (proteasome 20S subunit beta 7)
- GSK3B (glycogen synthase kinase 3 beta)
- SUCLA2 (succinate-CoA ligase ADP-forming subunit beta)
- INPP4A (inositol polyphosphate-4-phosphatase type I A)
- ARF3 (ARF GTPase 3)
- NSF (N-ethylmaleimide sensitive factor, vesicle fusing ATPase)
- NDUFA9 (NADH:ubiquinone oxidoreductase subunit A9)
- GPI (glucose-6-phosphate isomerase)
- CNTNAP1 (contactin associated protein 1)
- VAV3 (vav guanine nucleotide exchange factor 3)
- DNM3 (dynamin 3)
- COX7A2L (cytochrome c oxidase subunit 7A2 like)
- MAPK10 (mitogen-activated protein kinase 10)
- GNG3 (G protein subunit gamma 3)
- NDUFB9 (NADH:ubiquinone oxidoreductase subunit B9)

Gene set: PMC7674452-41598 2020 76891 MOESM1 ESM.xlsx-Enrichment Down-Reg genes-Unnamed 2
Study: PMC7674452
